microRNA set: GGGCAAU
Species: Gallus gallus
Database: miEAA, miRBase Seed family mature

microRNAs (2):
- gga-miR-1736-5p
- gga-miR-6686-3p
